GO term: L-asparagine biosynthetic process
Species: Gallus gallus
Database: Gene Ontology annotations
Description: The chemical reactions and pathways resulting in the formation of asparagine, (2S)-2-amino-3-carbamoylpropanoic acid.
Identifier: GO:0070981
Synonyms: L-asparagine anabolism; L-asparagine biosynthesis; L-asparagine formation; L-asparagine synthesis
Parent terms: is a aspartate family amino acid biosynthetic process
Aspect: biological process
Evidence codes: IBA biological aspect of ancestor; IEA electronic annotation

Genes annotated directly (2):
- GOT2 (glutamic-oxaloacetic transaminase 2): involved in, IEA
- ASNS (asparagine synthetase (glutamine-hydrolyzing)): involved in, IEA; IBA
